Organism: Homo sapiens
Source: Harmonizome dataset GO Biological Process Annotations 2015
Set type: biological process

Genes (37):
- AMN (amnion associated transmembrane protein)
- ANK3 (ankyrin 3)
- ARFGEF2 (ARF guanine nucleotide exchange factor 2)
- ARFRP1 (ARF related protein 1)
- BBS1 (Bardet-Biedl syndrome 1)
- BBS2 (Bardet-Biedl syndrome 2)
- BLZF1 (basic leucine zipper nuclear factor 1)
- CCDC22 (CCC complex scaffolding subunit CCDC22)
- CCDC93 (CCC complex scaffolding subunit CCDC93)
- CHIC2 (cysteine rich hydrophobic domain 2)
- COMMD1 (copper metabolism domain containing 1)
- EXOC2 (exocyst complex component 2)
- GCC2 (GRIP and coiled-coil domain containing 2)
- GOLGA4 (golgin A4)
- GOLGA7 (golgin A7)
- GOLPH3 (golgi phosphoprotein 3)
- GOPC (golgi associated PDZ and coiled-coil motif containing)
- KIF13A (kinesin family member 13A)
- KRT18 (keratin 18)
- LLGL1 (LLGL scribble cell polarity complex component 1)
- MACF1 (microtubule actin crosslinking factor 1)
- NSF (N-ethylmaleimide sensitive factor, vesicle fusing ATPase)
- OPTN (optineurin)
- OSBPL5 (oxysterol binding protein like 5)
- RAB10 (RAB10, member RAS oncogene family)
- RAB26 (RAB26, member RAS oncogene family)
- RAB31 (RAB31, member RAS oncogene family)
- RAB34 (RAB34, member RAS oncogene family)
- SPTBN1 (spectrin beta, non-erythrocytic 1)
- STEAP2 (STEAP2 metalloreductase)
- SYS1 (SYS1 golgi trafficking protein)
- VAMP2 (vesicle associated membrane protein 2)
- VAMP3 (vesicle associated membrane protein 3)
- VAMP4 (vesicle associated membrane protein 4)
- VAMP5 (vesicle associated membrane protein 5)
- VAMP7 (vesicle associated membrane protein 7)
- VPS35L (VPS35 endosomal protein sorting factor like)

Gene set: golgi to plasma membrane transport
The directed movement of substances from the Golgi to the plasma membrane in transport vesicles that move from the trans-Golgi network to the plasma membrane, where they fuse and release their contents by exocytosis. (Gene Ontology, GO_0006893)
Link: http://amigo.geneontology.org/amigo/term/GO:0006893
